Gene set: chronic myeloproliferative disease
Species: Homo sapiens
Database: Harmonizome dataset DISEASES Text-mining Gene-Disease Association Evidence Scores
Description: A myeloma that is characterized by a group of slow growing blood cancers in which large numbers of abnormal red blood cells, white blood cells, or platelets grow and spread in the bone marrow and the peripheral blood. (Human Disease Ontology, DOID_2226)
Set type: disease
Association: gene-disease associations from automated text-mining of biomedical literature
Measurement: association by text-mining

Genes (108):
JAK2, THPO, MPL, BCR, CD177, PDGFRB, DNAJC17, FGFR1, ZNF577, TOP1MT, ZMYM2, CD34, IFNA1, FIP1L1, ZNF77, PPBP, CYP51A1, VWF, ETV6, FAIM, PDGFRA, CCDC88C, ABL1, RPN1, ITGB3,
PGK1, IFNA2, NAT8, PTPN6, TGFB1, CD36, MPO, FGF2, ELN, LHX2, CAPRIN2, SESN2, WIF1, CALM1, PF4, FEN1, F8, RXRB, TBXA2R, VAV1, FLT3, PGM1, ALPG, ALPP, ALPL,
PIK3R2, IMPA1, PTH, SOCS3, CALM3, CALM2, IGHA1, LAT, HLA-DPA1, BCAM, XAF1, MATN1, NIN, PLAU, SFRP5, SCARB2, CNTLN, CD68, AGO2, SELP, PPIG, CD9, EFNA5, RARS1, OPRK1,
SCARB1, S100A10, BCL2L1, SFRP4, CRABP2, FKBP5, SPAG9, PRAME, HRAS, DKK3, TP53, TFG, PNPLA6, SFRP2, TIE1, IL6, HBA1, NTRK1, CRKL, RUNX1, HBA2, SMAD4, CDH13, IGLV2-8, HDC,
TYK2, TET2, SPTA1, SFRP1, ANG, CDKN2B, COX5A, PROS1
